Organism: Homo sapiens
Source: Enrichr library Orphanet Augmented 2021
Set type: genes associated with a disease
Resource: http://www.orphadata.org/

Genes (101):
- AASDHPPT (aminoadipate-semialdehyde dehydrogenase-phosphopantetheinyl transferase)
- ACAT2 (acetyl-CoA acetyltransferase 2)
- ACSL3 (acyl-CoA synthetase long chain family member 3)
- ADH5 (alcohol dehydrogenase 5 (class III), chi polypeptide)
- API5 (apoptosis inhibitor 5)
- ARL1 (ARF like GTPase 1)
- ARL5B (ARF like GTPase 5B)
- ARL6IP1 (ARL6 interacting reticulophagy regulator 1)
- ATP2C1 (ATPase secretory pathway Ca2+ transporting 1)
- BRMS1L (BRMS1 like transcriptional repressor)
- CAND1 (cullin associated and neddylation dissociated 1)
- CANX (calnexin)
- CCDC47 (coiled-coil domain containing 47)
- CCNC (cyclin C)
- CLDN12 (claudin 12)
- CNIH1 (cornichon family member 1)
- COPS2 (COP9 signalosome subunit 2)
- CXADR (CXADR cell adhesion molecule)
- CYP51A1 (cytochrome P450 family 51 subfamily A member 1)
- DCTN6 (dynactin subunit 6)
- DCUN1D4 (defective in cullin neddylation 1 domain containing 4)
- DHCR24 (24-dehydrocholesterol reductase)
- DHCR7 (7-dehydrocholesterol reductase)
- DLAT (dihydrolipoamide S-acetyltransferase)
- DLD (dihydrolipoamide dehydrogenase)
- EIF1AX (eukaryotic translation initiation factor 1A X-linked)
- ENOPH1 (enolase-phosphatase 1)
- ERG28 (ergosterol biosynthesis 28 homolog)
- EXOC5 (exocyst complex component 5)
- EXTL2 (exostosin like glycosyltransferase 2)
- FAM3C (FAM3 metabolism regulating signaling molecule C)
- G3BP2 (G3BP stress granule assembly factor 2)
- GCSH (glycine cleavage system protein H)
- GFPT1 (glutamine--fructose-6-phosphate transaminase 1)
- GLO1 (glyoxalase I)
- HACD3 (3-hydroxyacyl-CoA dehydratase 3)
- HIGD1A (HIG1 hypoxia inducible domain family member 1A)
- HMGCR (3-hydroxy-3-methylglutaryl-CoA reductase)
- HMGCS1 (3-hydroxy-3-methylglutaryl-CoA synthase 1)
- HSD17B12 (hydroxysteroid 17-beta dehydrogenase 12)
- HSPA13 (heat shock protein family A (Hsp70) member 13)
- IDH1 (isocitrate dehydrogenase (NADP(+)) 1)
- IDI1 (isopentenyl-diphosphate delta isomerase 1)
- LARP4 (La ribonucleoprotein 4)
- LGR4 (leucine rich repeat containing G protein-coupled receptor 4)
- LMAN1 (lectin, mannose binding 1)
- LRRC40 (leucine rich repeat containing 40)
- MAP4K3 (mitogen-activated protein kinase kinase kinase kinase 3)
- MAPK6 (mitogen-activated protein kinase 6)
- MBTPS2 (membrane bound transcription factor peptidase, site 2)
- MMUT (methylmalonyl-CoA mutase)
- MORF4L2 (mortality factor 4 like 2)
- MRPL19 (mitochondrial ribosomal protein L19)
- MRPL50 (mitochondrial ribosomal protein L50)
- MSMO1 (methylsterol monooxygenase 1)
- MTCH2 (mitochondrial carrier 2)
- NARS1 (asparaginyl-tRNA synthetase 1)
- NDFIP2 (Nedd4 family interacting protein 2)
- NUDT12 (nudix hydrolase 12)
- OCIAD1 (OCIA domain containing 1)
- PAIP1 (poly(A) binding protein interacting protein 1)
- PANK3 (pantothenate kinase 3)
- PCYOX1 (prenylcysteine oxidase 1)
- PGM3 (phosphoglucomutase 3)
- PRKCI (protein kinase C iota)
- PSMD14 (proteasome 26S subunit, non-ATPase 14)
- PTS (6-pyruvoyltetrahydropterin synthase)
- RAB18 (RAB18, member RAS oncogene family)
- RDH11 (retinol dehydrogenase 11)
- RDX (radixin)
- RIDA (reactive intermediate imine deaminase A)
- SC5D (sterol-C5-desaturase)
- SCAMP1 (secretory carrier membrane protein 1)
- SCD (stearoyl-CoA desaturase)
- SCOC (short coiled-coil protein)
- SELENOI (selenoprotein I)
- SLC30A9 (solute carrier family 30 member 9)
- SNX4 (sorting nexin 4)
- SPIN1 (spindlin 1)
- SQLE (squalene epoxidase)
- SRP54 (signal recognition particle 54)
- SRP9 (signal recognition particle 9)
- ST13 (ST13 Hsp70 interacting protein)
- STARD4 (StAR related lipid transfer domain containing 4)
- STRAP (serine/threonine kinase receptor associated protein)
- SUCLA2 (succinate-CoA ligase ADP-forming subunit beta)
- TM9SF3 (transmembrane 9 superfamily member 3)
- TMED10 (transmembrane p24 trafficking protein 10)
- TMED2 (transmembrane p24 trafficking protein 2)
- TMED7 (transmembrane p24 trafficking protein 7)
- TMEM135 (transmembrane protein 135)
- TMEM97 (transmembrane protein 97)
- TMTC3 (transmembrane O-mannosyltransferase targeting cadherins 3)
- TOMM20 (translocase of outer mitochondrial membrane 20)
- TRUB1 (TruB pseudouridine synthase family member 1)
- TWF1 (twinfilin actin binding protein 1)
- USO1 (USO1 vesicle transport factor)
- VEZT (vezatin, adherens junctions transmembrane protein)
- VTA1 (vesicle trafficking 1)
- WASL (WASP like actin nucleation promoting factor)
- YWHAQ (tyrosine 3-monooxygenase/tryptophan 5-monooxygenase activation protein theta)

Gene set: Lathosterolosis ORPHA:46059
